Organism: Homo sapiens
Source: miEAA, miRTarBase mature

microRNAs (18):
- hsa-miR-4508
- hsa-miR-4529-5p
- hsa-miR-4707-5p
- hsa-miR-4727-5p
- hsa-miR-5001-3p
- hsa-miR-5090
- hsa-miR-544a
- hsa-miR-5587-3p
- hsa-miR-6508-3p
- hsa-miR-6727-5p
- hsa-miR-6738-3p
- hsa-miR-6749-3p
- hsa-miR-6762-5p
- hsa-miR-6763-3p
- hsa-miR-6775-5p
- hsa-miR-6789-3p
- hsa-miR-6845-5p
- hsa-miR-6854-3p

microRNA set: NKX2-3
